GO term: leukocyte migration
Species: Xenopus tropicalis
Database: Gene Ontology annotations
Description: The movement of a leukocyte within or between different tissues and organs of the body.
Identifier: GO:0050900
Synonyms: immune cell migration; immune cell trafficking; leucocyte migration; leucocyte trafficking; leukocyte trafficking
Parent terms: is a immune system process; is a cell migration
Child terms with annotated genes: leukocyte chemotaxis (12); cellular extravasation (4); mononuclear cell migration (6); myeloid leukocyte migration (22)
Aspect: biological process
Evidence codes: IBA biological aspect of ancestor

Genes annotated directly: involved in, IBA (5):
ankrd22, itga3, itga6, itga7, itgb7

Further genes annotated to more specific terms (28):
LOC116407814, agtr1, scg2, LOC101731793, selplg, aplnr, jagn1, pikfyve, umod.3, cxcr2, itgb2, podxl2, selp, LOC116407813, LOC101732853, cxcl16, LOC116406955, LOC116406496, LOC100496148, LOC116407732, LOC116408688, lgals3, agtr2, tbx21, thdl17,
umod, cd99, LOC101733812
